Organism: Canis lupus familiaris
Source: Gene Ontology annotations
Aspect: cellular component
Evidence codes: IEA electronic annotation

Genes annotated directly (1):
- EGFR (epidermal growth factor receptor): located in, IEA

GO term: multivesicular body, internal vesicle lumen
The volume enclosed by the membrane of the multivesicular body internal vesicle.
Identifier: GO:0097489
Parent terms: is a vesicle lumen; is a endosomal intralumenal vesicle lumen; part of multivesicular body, internal vesicle
